Organism: Homo sapiens
Source: Harmonizome dataset CTD Gene-Chemical Interactions
Set type: chemical
Association: gene-chemical associations by manual literature curation
Measurement: association by literature curation

Genes (17):
VCAM1 ICAM1 HRH1 CYP3A5 MLNR CXCR4 CYP3A4 CYP2C9 SELE CAT NFE2L2 KCNH2 CD34 SLC22A7 ABCB11 SELL ABCB1

Gene set: Erythromycin
Any of several wide-spectrum macrolide antibiotics obtained from actinomycete Saccharopolyspora erythraea (formerly known as Streptomyces erythraeus). (Chemical Entities of Biological Interest Ontology, CHEBI_48923)
Link: http://ctdbase.org/detail.go?type=chem&acc=D004917
